Organism: Rattus norvegicus
Source: Alliance of Genome Resources disease annotations
Evidence codes: IEA electronic annotation

Associated genes (1):
- Ptch1 (patched 1): implicated via orthology, IEA based on PTCH1 (Hsa)

Disease: holoprosencephaly 7
A holoprosencephaly that has material basis in heterozygous mutation in the PTCH1 gene on chromosome 9q22.
Identifier: DOID:0110876
Synonyms: HPE7
Parent terms: is a autosomal dominant disease; is a holoprosencephaly
